Relations of Homo sapiens LRCH4 in MSigDB transcription factor motif sets, through Pathway Commons

LRCH4 has its expression controlled by BACH2; ESRRA; FOXO4; IL10; JUN; MAZ; MEIS1; MYB; PAX4; PAX5; PCBP1; POU2F1; PTF1A; REPIN1; SP1; SREBF1; TCF3; TFCP2; TGIF1; ZEB1.